Gene set: H3K9me3 H1
Species: Homo sapiens
Database: Enrichr library Epigenomics Roadmap HM ChIP-seq
Set type: genes marked by a histone modification in a cell type, from ChIP-seq
Resource: http://www.roadmapepigenomics.org/

Genes (1425):
ABCA15P, ABCA17P, ABCA2, ABCA3, ABCB9, ABCC8, ABHD16B, ABR, ACAN, ACOT4, ACSBG1, ACSBG2, ACTA1, ACTBL2, ACTL7A, ACVR1C, ACY3, ADAD2, ADAM15, ADAM6, ADAMTS5, ADAMTS8, ADCY5, ADCY7, ADIG,
ADIPOQ, ADNP2, ADRA1A, ADRA1D, ADRA2B, ADRB1, ADRM1, AGBL4, AGFG1, AHCYL1, AHNAK, AKR1D1, AKR1E2, ALAD, ALG10, ALG10B, ALKBH2, ALPL, ANKRD2, ANP32D, ANPEP, ANXA2, ANXA2P2, AP1G2, AP4E1,
APCS, APOA5, APPBP2, AQP7, AQP7B, AQP7P3, ARC, ARF5, ARFGAP3, ARFRP1, ARHGAP22, ARHGAP39, ARHGEF16, ARID3C, ARL4A, ARL6IP1, ARL8B, ARMC12, ARPC3, ARRB2, ARSA, ART1, ART3, ART5, ASB1,
ASB6, ASCL2, ASMT, ASNSD1, ASPRV1, ATG16L1, ATL1, ATL3, ATMIN, ATP2B2, ATP2C2, ATP6V0D1, ATP6V1E2, ATP6V1G2, ATPAF2, B3GALT6, B3GAT2, BAAT, BANF1, BARHL2, BAZ2A, BCAM, BCAN, BCL2L10, BCL6B,
BCL7C, BEND2, BHLHE23, BIRC8, BMF, BOLL, BPIFA2, BRD4, BST1, BTG2, BTNL9, BYSL, C1QA, C1QC, CABLES2, CABP5, CABP7, CADM4, CALCA, CALML5, CALN1, CANT1, CARNS1, CASKIN2, CASP2,
CAT, CATSPER2, CATSPERG, CAV1, CBR1, CBY1, CCDC116, CCDC124, CCDC126, CCDC142, CCDC166, CCDC169-SOHLH2, CCDC59, CCDC71L, CCDC8, CCDC83, CCDC85A, CCDC97, CCL19, CD300A, CD33, CD3D, CD7, CD70, CD72,
CD8A, CDC14B, CDC14C, CDC20B, CDC27, CDC73, CDCA5, CDK10, CDK2AP2, CDK3, CDK5RAP1, CDKL4, CEACAM1, CEACAM18, CEACAM21, CEACAM3, CEACAM4, CEACAM5, CEACAM6, CEACAM7, CENPB, CEP120, CFLAR, CGB1, CGB2,
CGB3, CGB5, CGB7, CGB8, CHCHD5, CHD1L, CHD9, CHRM4, CHRNE, CHST5, CHST6, CHST8, CHURC1-FNTB, CISD3, CITED2, CKAP2L, CKLF, CKM, CLCA3P, CLDN23, CLDN4, CLEC9A, CLPB, CLTB, CMA1,
CMTM3, CNN1, CNNM2, CNOT6, CNPY1, CNPY2, CNTD1, COL1A1, COL5A3, COL8A2, COMTD1, COX6B2, COX7B, COX8C, COXFA4L2, CPEB1, CPNE5, CPNE7, CPXCR1, CR1, CR1L, CRH, CRISPLD2, CRY2, CSF3,
CST3, CST5, CST9, CST9L, CST9LP1, CT45A1, CT45A10, CT45A2, CT45A3, CT45A5, CT45A6, CT45A7, CT45A8, CT45A9, CTAGE1, CTAGE15, CTAGE4, CTAGE6, CTAGE8, CTAGE9, CTSA, CWH43, CYP11B1, CYP11B2, CYP17A1,
CYP1A2, CYP24A1, CYP2D6, CYP2D7, CYP2F1, CYP2F2P, CYP4F22, CYP4F3, DAGLA, DAGLB, DCAF12L1, DCAF12L2, DCAF4, DCAF4L1, DCAF4L2, DDI1, DDO, DDX25, DDX43, DDX47, DECR1, DEFB115, DEFB118, DEFB126, DEFB128,
DEFB129, DENR, DGKD, DHRS13, DHX40, DHX8, DIO3, DKK3, DLGAP2, DLK1, DLX3, DLX5, DMRT3, DMRTA2, DMRTB1, DNAJB3P, DNAJB8, DNAJC30, DNALI1, DNASE1, DNASE1L2, DNLZ, DNMT3A, DOK7, DPAGT1,
DPEP3, DPP3, DPP8, DRD5, DRG2, DTL, DTX4, DYNC1LI2, DYRK3, E2F6, EBF2, ECHDC3, EDNRB, EFHD1, EFNA3, EGR2, EHD2, EID2B, EIF1AD, EIF2B3, EIF3G, EIF3K, EIF4E, EIF4E1B, EIF5A2,
ELF3, ELF5, ELN, ELOVL2, ELOVL3, EME2, EMILIN1, ENDOG, ENPP7, EPC1, EPHA4, EPHB6, EPHX3, EPS8L1, EPX, ERMN, ERMP1, ERRFI1, ESYT3, EVX2, EXOSC4, EZH1, EZR, FAAH, FAH,
FAM107A, FAM133A, FAM133B, FAM193A, FAM24A, FAM24B, FAM47A, FAM47B, FAM47C, FAM47DP, FAM90A1, FAM90A10, FAM90A12, FAM90A13, FAM90A14, FAM90A15, FAM90A16, FAM90A17, FAM90A18, FAM90A19, FAM90A20, FAM90A22, FAM90A23, FAM90A24, FAM90A26,
FAM90A27P, FAM90A2P, FAM90A5, FAM90A7, FAM90A8, FAM90A9, FANCA, FANK1, FARSA, FAU, FBLL1, FBP1, FBXO34, FBXW11, FCER1A, FCHSD2, FCN1, FCN2, FGF18, FGF21, FGGY, FGR, FIS1, FITM2, FKBP5,
FLNC, FLT3LG, FMNL3, FMO4, FMR1NB, FNDC8, FNTB, FOLH1, FOLH1B, FOLR2, FOLR3, FOXA2, FOXB2, FOXD2, FOXD4, FOXD4L1, FOXD4L3, FOXD4L4, FOXD4L5, FOXD4L6, FOXRED2, FRG1, FRS3, FTH1P19, FTHL17,
FUCA1, FUT1, FXYD6, FXYD6P3, FZD9, GADD45G, GATA2, GATAD1, GBP5, GBX2, GDF7, GEMIN5, GFER, GFM1, GGT1, GGT2P, GGT3P, GGT7, GGTLC1, GGTLC2, GGTLC3, GHSR, GIGYF1, GJB4, GJC3,
GLI1, GLS2, GLUD1, GLUD2, GNG3, GOSR1, GP1BB, GP5, GPD1, GPD1L, GPR12, GPR137B, GPR155, GPR156, GPR180, GPR20, GPR26, GPR35, GPR45, GPR50, GPR62, GPRC5B, GPT2, GRAMD1B, GRAMD4,
GRIN1, GRM6, GRM7, GSC, GSDMD, HAO1, HAP1, HAUS5, HAX1, HCK, HCRTR1, HDDC3, HDGFL1, HELT, HINT3, HLTF, HMOX2, HNF1B, HOTAIRM1, HOXA1, HOXA5, HOXA7, HOXA9, HOXB7, HOXC10,
HOXC12, HOXC9, HOXD1, HOXD10, HOXD13, HOXD3, HOXD4, HPCA, HRC, HRNR, HSD17B14, HSD3B7, HSF2BP, HSH2D, HSPA2, HTR1A, HTR1B, HYAL4, HYMAI, ICAM1, IFT54, IFT88, IGFBP6, IGFL2, IGFL3,
IGFL4, IGSF11, IKBKE, IL11RA, IL17RC, IL19, IL20, IL36B, IL6R, ILF3, INA, INPP5J, INPP5K, INTS7, IPO9, IQCC, IRF5, IRF9, IRGM, ITGA11, ITGB2, JPH4, JTB, JUN, KAT5,
KCNA1, KCNA2, KCNA3, KCNA7, KCNB1, KCNC1, KCND3, KCNE1, KCNF1, KCNH4, KCNIP3, KCNQ1OT1, KCNS2, KCNS3, KDM3B, KHK, KIF2B, KIF3B, KIR2DL1, KIR2DL2, KIR2DL3, KIR2DL4, KIR2DL5A, KIR2DL5B, KIR2DP1,
KIR2DS1, KIR2DS2, KIR2DS3, KIR2DS4, KIR2DS5, KIR3DL1, KIR3DL2, KIR3DL3, KIR3DP1, KIR3DS1, KLHDC8B, KLHL22, KLHL35, KLK4, KPRP, KRABD3, KRT2, KRT32, KRT75, KRTAP10-1, KRTAP10-10, KRTAP10-11, KRTAP10-12, KRTAP10-2, KRTAP10-3,
KRTAP10-4, KRTAP10-5, KRTAP10-6, KRTAP10-8, KRTAP10-9, KRTAP5-10, KRTAP5-2, KRTAP5-7, KRTAP7-1, KRTAP9-2, KRTAP9-3, KRTAP9-4, KRTAP9-6, KRTAP9-7, KRTAP9-8, KRTAP9-9, KRTCAP2, LACTB2, LBX1, LCE1B, LCE1C, LCE1E, LCE3A, LCE3B, LCE3C,
LCE3D, LCE3E, LCE6A, LCK, LCN8, LENG1, LENG9, LEP, LETMD1, LGALS3BP, LGI3, LGI4, LGR6, LHB, LHX2, LHX5, LIF, LINGO1, LONP1, LPAR2, LPIN3, LRG1, LRRC37A, LRRC37A2, LRRC37A3,
LRRC37B, LRRK1, LRRTM1, LTBP2, LY6H, LYAR, LZTR1, MAGEB1, MAGEB2, MAGEB4, MAGEL2, MAML2, MAN2C1, MANBA, MAP3K5, MAP4K5, MAP7D2, MAPK14, MAPK1IP1L, MAST1, MCAM, MCC, MCF2L, MCM5, MECR,
MED31, MEG3, MEI1, MEOX2, MEPCE, MESP1, METAP1, METTL5, MEX3D, MFNG, MGMT, MGRN1, MIA2, MIF, MIOX, MIR1197, MIR1224, MIR1247, MIR127, MIR129-1, MIR1306, MIR130A, MIR140, MIR144, MIR145,
MIR150, MIR185, MIR196A1, MIR218-2, MIR26A2, MIR2861, MIR299, MIR29A, MIR320A, MIR337, MIR339, MIR34A, MIR3618, MIR369, MIR376C, MIR379, MIR380, MIR409, MIR410, MIR411, MIR412, MIR433, MIR449C, MIR485, MIR487B,
MIR539, MIR543, MIR598, MIR615, MIR759, MIR770, MKRN3, MKX, MLLT1, MMACHC, MMP2, MMP21, MMP9, MND1, MNMIP1, MORF4L2, MRGPRG, MRGPRX2, MRGPRX3, MRPL39, MRPL41, MRPL43, MRPL49, MRPS12, MRPS2,
MRPS34, MRPS7, MS4A12, MSH4, MT1X, MT2A, MUC1, MXI1, MYBPC3, MYF5, MYL3, MYLIP, MYO18A, MYO1F, MYO1H, MYOD1, MYOM3, MYPOP, NAGPA, NAGS, NAIF1, NAT8, NAT8B, NCEH1, NDST1,
NDUFA6, NDUFS8, NEFH, NEK3, NEURL2, NEUROG3, NFAM1, NFASC, NFE2L2, NFE2L3, NFKB2, NFKBIL1, NHEJ1, NHLRC1, NIPSNAP1, NKD2, NKIRAS2, NKX2-3, NKX2-4, NKX2-6, NKX6-1, NKX6-2, NKX6-3, NLRP9, NMRAL1,
NNAT, NOC2L, NODAL, NOL9, NOS3, NOXO1, NPC1L1, NPM2, NPR1, NR1D1, NR2C2AP, NR6A1, NT5C1A, NTRK2, NTSR2, NUAK1, NUBPL, NUDT17, NUMBL, NXNL2, NYAP1, OLIG1, OMA1, ONECUT1, OPN1SW,
OR10H3, OR10H4, OR10J5, OR10P1, OR10Q1, OR11G2, OR11H4, OR13J1, OR14A16, OR14C36, OR14L1, OR1A1, OR1A2, OR1C1, OR1D2, OR1D4, OR1D5, OR1F1, OR1F2P, OR1J1, OR1J2, OR1J4, OR1L4, OR1L6, OR1N2,
OR1Q1, OR2AK2, OR2L13, OR2L2, OR2L3, OR2L5, OR2L8, OR2M2, OR2M3, OR2M5, OR2M7, OR2T29, OR2T4, OR2T5, OR2W3, OR2Z1, OR4A5, OR4A8, OR4C45, OR4C46, OR4C6, OR4K1, OR4K15, OR4K5, OR4M1,
OR4M2, OR4M2B, OR4N5, OR4P4, OR4X2, OR5B3, OR5C1, OR5D18, OR6C1, OR7A10, OR7A17, OR7C1, OR7C2, OR7E24, OSR1, OTOP1, OTOP2, OTUD6A, P4HA3, PAFAH2, PAQR9, PARP3, PASD1, PATZ1, PAX1,
PAX9, PCBD2, PCDHB13, PCDHB5, PCDHB8, PCDHGA2, PCDHGA4, PCDHGA5, PCDHGA8, PCDHGB2, PCDHGB4, PCDHGB8P, PCK1, PCSK6, PDCL2, PDE2A, PDE4A, PDE4DIP, PDGFB, PDHA2, PDK2, PDPN, PDRG1, PDS5A, PDS5B,
PEBP4, PEG10, PENK, PER3, PES1, PGC, PGLYRP2, PGLYRP3, PGPEP1L, PHACTR3, PHF20, PHYH, PIEZO1, PINK1, PINX1, PIP5K1C, PITPNM1, PITPNM2, PIWIL1, PKD2L2, PKDREJ, PKP1, PLA2G15, PLA2G2E, PLA2G2F,
PLA2G4F, PLD4, PLD6, PLEC, PLEKHD1, PLEKHG2, PLEKHJ1, PLXNA4, PLXNB3, PNPLA7, PODXL2, POLR3D, POLR3E, POM121L12, POU2F2, POU3F1, POU4F3, POU5F1, POU5F1B, PPARD, PPBP, PPIB, PPIE, PPM1F, PPP1R3D,
PPP2R3C, PRDM11, PRDM13, PRDM2, PRDM7, PRDM9, PRICKLE4, PRIM2, PRLHR, PROCA1, PROKR2, PRPF3, PRPH, PRR23A, PRR23B, PRR23C, PRSS1, PRSS2, PRSS3, PRSS38, PRSS3P2, PRSS48, PRSS50, PSG1, PSG3,
PSG4, PSG6, PSG7, PSG8, PSG9, PSMB11, PSMB4, PSMC3IP, PTGER1, PTGER2, PTGER3, PTGES2, PTK6, PTP4A3, PTPN6, PTPRS, PYGO1, PYY, PYY3, QSOX2, QTGAL, RAB11FIP1, RAB13, RAB6B, RAB8A,
RAC3, RAD51D, RAD52, RAD9B, RAE1, RALGAPB, RAMP1, RANBP2, RAP1GAP2, RASD1, RASGRF1, RASL10A, RASSF10, RBM17, RBM34, RBM44, RBM4B, RBMXL2, RCAN3, RCE1, RDH16, RELB, REM1, RET, RFPL1,
RFPL2, RFPL3, RFPL4A, RFPL4AL1, RHOC, RHOD, RIBC2, RIF1, RILP, RIMBP2, RNF112, RNF126, RNF130, RNF167, RNF17, RNF207, RNF212, RNF216, RNF224, RNF32, RNPEPL1, RPA2, RPF1, RPGR, RPL10L,
RPL29, RPL39L, RPL5, RPLP2, RPRM, RRP1B, RRP9, RSPO1, RTP2, RTP3, RTP4, S100A1, S100A14, S100A6, SACK1D, SACK1H, SAMD4B, SARS2, SCAF11, SCAI, SCARB1, SCARF1, SCGB1C1, SCGB1C2, SCN2A,
SCN4A, SCNN1B, SCNN1G, SDF2L1, SDR42E1, SELENBP1, SEMA3G, SEPHS2, SERPINE3, SF3A2, SF3A3, SGCA, SGCE, SGPL1, SH3BP1, SH3GL1, SH3GLB2, SHANK3, SHD, SHE, SHISA4, SHISA7, SHROOM1, SIGLEC10, SIGLEC11,
SIGLEC14, SIGLEC16, SIGLEC5, SIGLEC6, SIK2, SIVA1, SIX1, SIX3, SKOR1, SLC12A9, SLC22A14, SLC25A11, SLC25A19, SLC25A2, SLC27A3, SLC30A1, SLC30A10, SLC30A5, SLC30A8, SLC32A1, SLC35D3, SLC35E1, SLC35G3, SLC35G4, SLC35G5,
SLC35G6, SLC37A4, SLC38A8, SLC39A12, SLC41A3, SLC45A2, SLC45A3, SLC45A4, SLC47A1, SLC47A2, SLC4A11, SLC5A10, SLC5A9, SLC6A16, SLC6A17, SLC6A2, SLC6A5, SLC6A6, SLC6A7, SMARCB1, SMC1B, SMTNL2, SNAPC4, SNAPC5, SNORD32A,
SNORD33, SNORD34, SNRPE, SNRPN, SNURF, SNX16, SNX32, SOAT2, SOHLH2, SORBS3, SOWAHA, SP5, SPACA1, SPACA3, SPACA7, SPATA20, SPDEF, SPDYA, SPEF2, SPESP1, SPG11, SPOP, SPRN, SPSB2, SPTB,
SPTBN4, SRCIN1, SRD5A2, SRGAP1, SRGAP3, SRP9, SRPRB, SSTR1, SSTR2, SSTR4, ST6GAL1, STAG1, STAG3, STAR, STC2, STT3A, SULT1B1, SUOX, SUSD1, SV2B, SWSAP1, SYCE1, SYCE2, SYCP3, SYNDIG1,
SYT12, TACSTD2, TAF1, TAF1L, TAMM41, TAOK2, TAS1R1, TBCB, TBX1, TBX10, TBX4, TBX6, TC2N, TCF23, TCL1B, TCN2, TCP11, TCTN3, TDRD12, TDRD6, TDRD7, TEKT4, TEX11, TGFB3, TGM2,
THBS3, THOC2, THUMPD1, TIMM13, TIMM22, TINF2, TIPARP, TK1, TLR1, TLR6, TLX3, TMBIM4, TMCC2, TMEM125, TMEM134, TMEM14B, TMEM14C, TMEM14DP, TMEM14EP, TMEM150A, TMEM158, TMEM170A, TMEM179B, TMEM184A, TMEM185B,
TMEM218, TMEM219, TMEM45B, TMEM86A, TMEM92, TMEM95, TNFAIP3, TNFRSF10A, TNFRSF10B, TNFRSF10C, TNFRSF10D, TNFRSF21, TNFSF11, TNFSF8, TOP1MT, TOR1AIP1, TOR2A, TPGS1, TPTE, TPTE2, TRA2B, TRAF4, TRAPPC5, TRH, TRIM25,
TRIM43, TRIM43B, TRIM46, TRIM49, TRIM49B, TRIM49C, TRIM49D1, TRIM49D2, TRIM51, TRIM51G, TRIM60, TRIM64, TRIM64B, TRIM64C, TRIM7, TRIM77, TRIML2, TRPC4AP, TRPV3, TSEN54, TSPAN11, TSPYL1, TSPYL3, TSPYL6, TSSK1A,
TSSK1B, TSSK2, TTLL1, TUB, TUBA3C, TUBA3D, TUBB2B, TUFM, U2AF1, U2AF2, UBAP1, UBE2QL1, UBL4B, UBQLNL, UGT1A3, UGT1A4, UGT1A5, UNC13B, UNC13D, UPB1, URB1, UROD, USF2, USH1G, USP19,
USP3, USP9Y, VAMP5, VASH1, VAX2, VEGFA, VKORC1, VN1R2, VN1R3, VPREB3, VPS16, VPS29, VPS36, VSTM2L, VSX2, WBP2NL, WDR36, WDR38, WDR41, WNK4, WNT10A, WNT11, WNT2, WNT3A, XIAP,
XKR9, YARS2, YDJC, YOD1, ZBED6, ZBTB34, ZBTB45, ZBTB47, ZBTB49, ZCCHC7, ZCWPW1, ZDHHC11, ZDHHC11B, ZFP3, ZFPL1, ZFPM1, ZFR2, ZFYVE27, ZGPAT, ZIK1, ZNF121, ZNF212, ZNF239, ZNF248, ZNF268,
ZNF280D, ZNF354C, ZNF385A, ZNF398, ZNF408, ZNF418, ZNF454, ZNF471, ZNF484, ZNF486, ZNF506, ZNF557, ZNF558, ZNF597, ZNF606, ZNF679, ZNF722, ZNF729, ZNF735, ZNF771, ZNF786, ZNF880, ZSCAN18, ZXDA, ZXDB
